Organism: Bos taurus
Source: Gene Ontology annotations
Aspect: biological process
Evidence codes: IBA biological aspect of ancestor; IEA electronic annotation

Genes annotated directly (1):
- NRP2 (neuropilin 2): involved in, IEA

Genes annotated directly: involved in, IBA (5):
BDNF, DAG1, NGF, NTF3, NTF4

Further genes annotated to more specific terms (22):
- ATP8B1 (ATPase phospholipid transporting 8B1)
- EGR2 (early growth response 2)
- POU4F1 (POU class 4 homeobox 1)
- SIX4 (SIX homeobox 4)
- PLXNA1 (plexin A1)
- TMEM126A (transmembrane protein 126A)
- PLXNA4 (plexin A4)
- TFAP2A (transcription factor AP-2 alpha)
- EDNRA (endothelin receptor type A)
- HOXA1 (homeobox A1)
- PLXNA3 (plexin A3)
- SIX1 (SIX homeobox 1)
- PHOX2A (paired like homeobox 2A)
- CHD7 (chromodomain helicase DNA binding protein 7)
- FBXO45 (F-box protein 45)
- NEUROG1 (neurogenin 1)
- NTRK1 (neurotrophic receptor tyrosine kinase 1)
- SULF1 (sulfatase 1)
- EDN1 (endothelin 1)
- NPTX1 (neuronal pentraxin 1)
- SULF2 (sulfatase 2)
- TIFAB (TIFA inhibitor)

GO term: nerve development
The process whose specific outcome is the progression of a nerve over time, from its formation to the mature structure.
Identifier: GO:0021675
Parent terms: is a animal gross anatomical part developmental process; part of nervous system development
Child terms with annotated genes: cranial nerve development (16); nerve maturation (1); innervation (7)
